Gene set: proton-transporting atp synthase complex
Species: Homo sapiens
Database: Harmonizome dataset COMPARTMENTS Text-mining Protein Localization Evidence Scores
Description: A proton-transporting two-sector ATPase complex that catalyzes the phosphorylation of ADP to ATP during oxidative phosphorylation. The complex comprises a membrane sector (F0) that carries out proton transport and a cytoplasmic compartment sector (F1) that catalyzes ATP synthesis by a rotational mechanism; the extramembrane sector (containing 3 a and 3 b subunits) is connected via the d-subunit to the membrane sector by several smaller subunits. Within this complex, the g and e subunits and the 9-12 c subunits rotate by consecutive 120 degree angles and perform parts of ATP synthesis. This movement is driven by the hydrogen ion electrochemical potential gradient. (Gene Ontology, GO_0045259)
Set type: cellular component
Association: protein-cellular component associations from automated text-mining of biomedical literature
Measurement: association by text-mining

Genes (43):
- ATPAF2 (ATP synthase mitochondrial F1 complex assembly factor 2)
- DNAH8 (dynein axonemal heavy chain 8)
- ATP5F1E (ATP synthase F1 subunit epsilon)
- AURKAIP1 (aurora kinase A interacting protein 1)
- FAF2 (Fas associated factor family member 2)
- PDCL3 (phosducin like 3)
- MGAM (maltase-glucoamylase)
- VIT (vitrin)
- TMEM70 (transmembrane protein 70)
- NCF4 (neutrophil cytosolic factor 4)
- ATP11A (ATPase phospholipid transporting 11A)
- BFSP2 (beaded filament structural protein 2)
- ATP6AP1 (ATPase H+ transporting accessory protein 1)
- SFTPA1 (surfactant protein A1)
- TXN (thioredoxin)
- EIF5A (eukaryotic translation initiation factor 5A)
- SLPI (secretory leukocyte peptidase inhibitor)
- CCL19 (C-C motif chemokine ligand 19)
- NNT (nicotinamide nucleotide transhydrogenase)
- PER1 (period circadian regulator 1)
- CFTR (CF transmembrane conductance regulator)
- FBN2 (fibrillin 2)
- MCOLN1 (mucolipin TRP cation channel 1)
- ZBTB16 (zinc finger and BTB domain containing 16)
- SERPINA6 (serpin family A member 6)
- IRF6 (interferon regulatory factor 6)
- SPX (spexin hormone)
- F9 (coagulation factor IX)
- SULT2A1 (sulfotransferase family 2A member 1)
- SERPINA1 (serpin family A member 1)
- PCK2 (phosphoenolpyruvate carboxykinase 2, mitochondrial)
- PCK1 (phosphoenolpyruvate carboxykinase 1)
- OTC (ornithine transcarbamylase)
- SRSF1 (serine and arginine rich splicing factor 1)
- ATP5PO (ATP synthase peripheral stalk subunit OSCP)
- FTL (ferritin light chain)
- FTH1 (ferritin heavy chain 1)
- PTGER4 (prostaglandin E receptor 4)
- HCRT (hypocretin neuropeptide precursor)
- FBP1 (fructose-bisphosphatase 1)
- MT-ATP8 (mitochondrially encoded ATP synthase 8)
- TNFSF13B (TNF superfamily member 13b)
- TRH (thyrotropin releasing hormone)
